# diabetes mellitus; diabetes mellitus type ii; diabetes mellitus, type 2

Organism: Homo sapiens
Source: Harmonizome dataset GAD Gene-Disease Associations
Set type: disease
Association: gene-disease associations curated from genetic association studies
Measurement: genetic association by data aggregation from genome-wide association and other genetic association studies

disease cluster belonging to disease group metabolic (Genetic Association Database)

Genes (51):
- LIPC (lipase C, hepatic type)
- MEF2D (myocyte enhancer factor 2D)
- PRKAG3 (protein kinase AMP-activated non-catalytic subunit gamma 3)
- PTPN1 (protein tyrosine phosphatase non-receptor type 1)
- PRKAG1 (protein kinase AMP-activated non-catalytic subunit gamma 1)
- PRKAA2 (protein kinase AMP-activated catalytic subunit alpha 2)
- ITLN2 (intelectin 2)
- CASQ1 (calsequestrin 1)
- PKLR (pyruvate kinase L/R)
- HNF1A (HNF1 homeobox A)
- PPARGC1A (PPARG coactivator 1 alpha)
- USF1 (upstream transcription factor 1)
- HNF4A (hepatocyte nuclear factor 4 alpha)
- SLC22A2 (solute carrier family 22 member 2)
- NEUROD1 (neuronal differentiation 1)
- MC4R (melanocortin 4 receptor)
- CYP3A4 (cytochrome P450 family 3 subfamily A member 4)
- PRKAG2 (protein kinase AMP-activated non-catalytic subunit gamma 2)
- ADIPOQ (adiponectin, C1Q and collagen domain containing)
- KCNQ1 (potassium voltage-gated channel subfamily Q member 1)
- ADIPOR2 (adiponectin receptor 2)
- ADIPOR1 (adiponectin receptor 1)
- PDX1 (pancreatic and duodenal homeobox 1)
- CREB1 (cAMP responsive element binding protein 1)
- GCKR (glucokinase regulator)
- GCK (glucokinase)
- IL6 (interleukin 6)
- PCK2 (phosphoenolpyruvate carboxykinase 2, mitochondrial)
- IRS1 (insulin receptor substrate 1)
- GCG (glucagon)
- HNF1B (HNF1 homeobox B)
- PRKAB2 (protein kinase AMP-activated non-catalytic subunit beta 2)
- CAPN10 (calpain 10)
- PPARG (peroxisome proliferator activated receptor gamma)
- SLC22A1 (solute carrier family 22 member 1)
- PPARA (peroxisome proliferator activated receptor alpha)
- KCNJ11 (potassium inwardly rectifying channel subfamily J member 11)
- PRKAA1 (protein kinase AMP-activated catalytic subunit alpha 1)
- ITLN1 (intelectin 1)
- NOS3 (nitric oxide synthase 3)
- ACE (angiotensin I converting enzyme)
- MEF2A (myocyte enhancer factor 2A)
- STK11 (serine/threonine kinase 11)
- TNF (tumor necrosis factor)
- PPARGC1B (PPARG coactivator 1 beta)
- SLC47A1 (solute carrier family 47 member 1)
- ABCC8 (ATP binding cassette subfamily C member 8)
- FOXO1 (forkhead box O1)
- PCK1 (phosphoenolpyruvate carboxykinase 1)
- PRKAB1 (protein kinase AMP-activated non-catalytic subunit beta 1)
- ALOX5 (arachidonate 5-lipoxygenase)
